Set: SUZ12_CHEA
Species: Homo sapiens
Database: Enrichr library ENCODE and ChEA Consensus TFs from ChIP-X
Set type: target genes near binding peaks of a transcription factor in ChIP experiments

Genes (1684):
SLC6A2, UNC5C, LRRC75B, GNAO1, PPP3CC, CD24, CATSPERZ, PTPRO, PAX3, DSCAM, RASSF2, IGF2, PKDREJ, SLIT3, HAND2, THY1, ZHX2, SLC38A3, NTN4, TEC, GRIK3, OSBP2, NPR2, PCSK1, SLC39A8,
PIK3AP1, GRIN2A, GRID2IP, GRHL2, PROX1, FERMT1, TLL1, DOCK8, ARHGAP6, CDH11, PCDHGA9, CAMK2D, ROR1, HOXB4, ABCG4, WNT5B, PCDHGA4, UNC5D, COBLL1, HOXD1, ABCB4, LYPD6B, INSYN1, TBX4, CHGB,
MRC2, NEUROG3, OVOL1, ZFPM1, SACK1F, TNXB, DUOXA1, HIVEP3, PCDHGB5, CCK, KLHL14, HAND1, HTRA1, PHOX2A, SCUBE2, SEL1L3, SIAH2, ENOX1, LFNG, HS6ST2, TRIM47, NELL1, LRFN5, NXPH1, SLC22A3,
CHST11, PTHLH, PAQR4, OSR2, SHTN1, BNC1, KLHL1, GRM3, FOXF1, PPP1R14C, TNFRSF19, ANKRD63, LRRC8C, EN2, ATG9B, HOXC9, EBF4, BSX, FAM78B, C6orf141, ALX3, ATP2B3, CMTM8, GBX2, ADGRA2,
OTOP1, PHF24, SERPINE2, TBX18, HOXA6, MFHAS1, GAD2, CACNG4, EN1, PDX1, TMEM163, MLXIPL, C11orf87, MEGF11, ARID3C, PPFIA2, CRMP1, ZFPM2, GRM8, ZEB2, HOXD13, PDLIM2, ADORA2B, PRDM8, JAM3,
SEPTIN3, NECAB2, NRG3, DPP10, C1orf115, SLC13A5, ZBTB46, AMFR, HOXD8, SLC17A6, SLC7A8, SGPP1, HOXC4, CABLES1, SCARF2, EBF2, TULP1, AEBP1, CILP2, EDARADD, ZHX1, FJX1, HOXB13, FOXL2, ID4,
FGF18, SLC16A14, CLSTN2, DBNDD2, SSTR5, FARP1, HR, GJB2, RXRG, KANK4, FOXA1, CDH4, TMCC3, GAS6, SNPH, GFRA2, KCNJ6, LATS2, KCNQ4, BMP7, GALNT16, ADORA2A, LIN7A, GRIN2C, HOXB5,
KCNQ1, PCDH18, CTIF, LHX8, GPR156, CLSTN1, NTN3, SLC30A10, TBC1D1, RNF220, CBX8, HPCAL4, MMP16, VRTN, BCORL1, FEZF2, PCDHGA11, METRNL, ESX1, GPM6B, CDH22, PAX6, C1QL1, CYP27B1, POU3F2,
CDKN2A, NXPH2, TWIST2, CHRM3, MC4R, IL6R, PELI2, SPHK1, SKIDA1, ADGRB1, DSCAML1, NRP1, PTGER4, POU4F1, VAX2, ITPKA, EPHA7, ADCYAP1R1, RASGRF1, DOK1, ONECUT2, GPR176, HOXA11, NRP2, FBN1,
ETNK2, STXBP5, HCRTR2, DBX1, AMIGO2, KIF26B, LRP1B, PAX8, HOXD11, GRIN2B, ADRA1D, ADORA1, SLC5A8, COL27A1, SLC6A20, CCR9, CHRNA5, SHOX2, NIN, PCDHAC2, COL13A1, NKX3-2, KCNT1, FRAS1, DRD2,
RHOBTB1, CNKSR2, PCDHGB6, ADCY7, CAV1, SP9, TIPE3, LMX1B, CREG2, CH25H, HTR7, SFRP1, GALNT17, ST8SIA3, PLD5, KREMEN2, CCDC184, C3orf70, PROM2, LRRTM1, CDH13, C1QTNF4, EMILIN3, DHH, SNTG1,
GABRB2, DPYSL4, KCNJ8, POU3F4, FLT4, PRSS23, NPAS3, KCNK2, KCNH5, KCNK13, ST8SIA2, CHSY1, GP1BB, CWH43, NGB, HOXC5, ADAMTS2, ZIC1, SORCS3, SIX1, CDH2, NXPH4, KCNQ3, SNX22, PDE5A,
GABRA5, FLNC, NOL4, LRAT, PBX3, PAX9, CRLF1, GNAS, ADAMTS20, APLN, RRAD, PPM1L, PGR, PCDHGA5, APP, NFIA, JPH4, MYO16, HOMER2, PODXL, CHRDL2, SEMA3D, RASD1, IRX2, BMP3,
ARHGEF26, ADM, RSPO3, PRKCE, ARG2, RXFP3, FIBCD1, FOXB1, ISL2, PARD3B, TMEFF2, CRABP1, HSF4, JUN, HOXA5, SOX1, GPRC5B, KCNK4, HEYL, HOXA4, NKAIN3, VLDLR, ONECUT3, LOX, KCNG3,
MOXD1, CYP26A1, TMEM229A, CAMKK1, GOLIM4, PLXNA2, GEM, EFNA3, NTF3, PON2, FOXC1, SEMA5B, GAD1, LMO2, CBLN4, CACNB4, PCDH10, P2RY1, ALDH1A3, GALR1, ADCY9, MSX2, NKD2, RASL10A, SGPP2,
FGF12, HHAT, MAP6, GALNT18, CARD10, SLC60A1, C1QL2, CDKN2C, CDH20, EYA4, NLGN1, HS3ST1, HS3ST2, SH3RF3, CAVIN1, FOXD2, ENPP1, RAB6B, GSX2, STAC, HSPA2, MSX1, DOC2B, STC2, HCRTR1,
KCNE3, MECOM, PCDHGB7, TBC1D9, TRPV4, SCN4B, TMEM158, RPRML, OSR1, CACHD1, ESAM, GPR50, EFR3B, P3H2, BCL6B, TBX15, PRIMA1, MAST1, RELN, TMEM178A, BMI1, DAB1, B4GALNT2, TAP2, NRXN2,
GALNT13, CYGB, GPAT3, RTL4, BDNF, PLBD1, ESR2, CORIN, INSRR, OLIG2, GLIS3, RGS10, CHRD, TLX2, PLXND1, WNT10B, PCDHGA10, NHLH2, OAF, HOXA7, NOTUM, ATOH1, NTSR2, SLC24A2, SAMD4A,
CACNB3, HS3ST6, ASB13, HPGD, HTR1F, BMP8A, ABHD3, ADGRL3, MYOD1, TFAP2E, SUSD3, WNT3, CELSR2, KCNF1, CRHBP, GLRB, EGR4, TMEM121B, KCNJ4, NPNT, P2RY2, MBP, BEND7, JPH1, SHE,
PMP22, IL15RA, BHLHE41, CA8, GATA3, SLC22A4, GABRG3, FOXG1, PODN, RSPO1, S1PR5, LHFPL2, ABTB3, SLIT1, BARHL2, DHRS3, WNT6, FZD1, RASSF5, TAC1, PLEKHO1, PEG10, ZIC4, AFF2, DRGX,
PDGFRA, BMPER, AVP, NPY2R, NKX2-1, OLIG1, SYT2, BAHD1, CNR1, ATP6V1C2, SLC2A13, CLCF1, IRF2, TAFA3, ITPRIPL2, FAM171B, PTPRU, CBX4, PCDHA12, WLS, FRZB, FZD6, TMEM215, ISLR2, ELFN1,
VCAN, IRX6, COMP, PROKR2, SERINC2, CHST2, ANTXR2, LBX2, PEAR1, HES5, HCN4, IGFBP5, COL15A1, PLPPR1, NAGS, PAQR9, TRHDE, VASH1, NTRK2, PKDCC, GLDN, GPC5, RTL3, BARX1, CBLN1,
RYR2, RGS20, ZNF385B, GRB10, LTBP2, GPR37, FBXL7, NR2E1, MNX1, CDX2, NEGR1, GALNT3, NT5E, FGF9, COL26A1, ST6GAL2, UST, ZBTB7C, FOXE3, TNFAIP2, TBX20, CUEDC1, SLC25A21, CACNA1G, KCNC2,
NFE2L3, WNT5A, KCNIP1, NRN1, TP73, POPDC3, RBP4, NR2F1, SCUBE1, BCL11B, TGFBR1, TBX5, GNAL, WRAP73, CSMD1, INHBB, AQP5, ZAR1, NKD1, KCNK10, DLX1, FST, HTR1B, SYCP1, GABBR2,
CITED4, PDZRN3, SYT12, CRHR1, FHDC1, TMPRSS2, PDE10A, SVEP1, TMEM59L, HMX3, KCNC4, ASCL2, ADAMTS19, ITPR2, SLC16A12, EGR2, ADGRG6, EEPD1, MDGA2, KCNA2, ADCY1, HIPK2, GFI1, GREM2, PCDHA3,
DUOX2, COMMD3, DTX4, DNAJA4, INSM1, PCDH8, IFNLR1, MEIS1, NSG1, HMGA2, EFNB2, NPAS2, TPM1, GALNT12, SLC9A2, EPAS1, SYNM, NPPC, WNT7A, ADAMTS1, CD44, LEF1, CD14, GRIA2, LYPD1,
PHLDB2, HOXD12, FOXD1, PGCKA1, GPR149, MFAP3L, DLX5, ST6GALNAC5, CDC42EP1, KCNQ5, SEMA6D, RTL5, FGF8, GDPD5, RASSF10, CYP24A1, LRRTM3, EDN3, TUB, RAX, SOX17, FGF5, ACVRL1, ANO5, NLRP6,
STK39, ECPAS, DMRT1, TRIM62, KCNA5, REL, UNC5B, ACHE, PITX3, LEPR, MN1, IRS4, ALOX12, HECW2, LHX1, TGFA, CPED1, GREM1, LHX3, PRKCH, KCNA3, HMX2, EPHX4, GBX1, LAD1,
VAX1, KCND2, EDIL3, FGF3, EDN1, HOXD10, NAB1, FZD2, GABRB1, SIX6, NOG, TMOD2, KL, PAX1, LRRN1, NKX6-2, RHBDL3, SMARCA2, TRAF5, DMRTA1, TBXT, COL2A1, MMP9, HOXB6, CACNA1D,
NEFL, OPCML, CACNA1I, RPRM, SKOR1, PPP2R2B, RET, HOXC6, FZD4, GSC, NRCAM, PRDM16, DKK2, LGR5, LRRN2, TMEM132D, BOLL, TENM4, IGFBPL1, GP5, SIX2, CDK14, DGKI, EVX2, ADAMTS18,
DLX3, GATA5, NELL2, SPATS2L, ST3GAL1, SCARA3, WNT2, FOXD4, TBR1, UBASH3B, ARSI, SLC24A4, FBP1, KCNK9, CACNA2D2, PPM1H, ITPKB, RIPPLY3, ADRA1B, TGFBR2, SNCB, SLC35F1, DOK6, PCDHGB1, LANCL3,
KIAA1549L, LY6H, ARHGAP31, ATF3, OLIG3, SIM1, HOXD3, QRFPR, HELT, TRAF4, AK5, ITGA7, NEBL, PRDM6, ST3GAL6, SNCAIP, PCDHGC3, PPM1E, TLCD4, ZMYND15, GADD45G, GDPD1, CPEB2, LTB4R2, JPH3,
CIMAP1B, FAM163A, FBXO32, CALHM6, NR2F2, PLXNA4, BRINP1, CHST15, MKX, EBF1, WNT1, PLAGL1, OXT, TMEM132E, HOXD9, WT1, CAMK4, GRIK1, FOXD3, AJM1, ECEL1, GDF10, EBF3, LRFN2, CNNM1,
FOSL1, VSX1, PTGER3, GLIS1, MYRIP, ALK, HTR2C, PRR18, IQSEC3, GFRA4, HIC1, COL4A1, LPL, SEZ6, FBLN7, OVOL2, DUOXA2, NDRG1, TLX1, DLGAP2, MIXL1, HTR6, TM6SF1, PLCG2, KCTD8,
MCIDAS, FOXI2, ARHGAP20, HAPLN4, SMAD6, CTNND2, RAB20, PITPNM3, JDP2, SNN, PRKG2, LYN, TRIL, TGFB1, CCKBR, DOCK3, SNX33, ADAMTS7, SHISA6, NFIL3, CHSY3, TSHZ1, OXTR, TCF21, NR4A3,
RGS17, THPO, OTX1, ATP2B2, PDE8A, HOXB7, HOXA1, KCNK12, PARVA, SYPL2, GRID2, IHH, KCND3, PFDN4, GAB2, PARP12, PIGZ, ABCA5, ADRA2A, REEP1, SLCO2A1, EVA1C, IL10RA, PXDC1, CNTNAP1,
TIAM2, CLDN23, POU3F3, KCNK3, SLITRK5, EGFLAM, NIPAL2, LHX2, SOX3, NR4A2, PAG1, NFIX, PROM1, CCDC177, SLC1A2, GRIK2, COLGALT2, PLEKHG3, GABRA1, KCNA1, KLRG2, NKX2-2, DLK2, ZBTB16, ZNF503,
CELF4, KCNS3, KLHL40, EMX2, PLPPR5, TRIB2, PRR16, DAAM2, MOGAT1, HTRA4, PTPN13, OTP, DYSF, TMEM54, CNIH3, PDE3B, FOXO6, SHISAL2B, KIRREL3, MMP17, LMX1A, NPTX1, FGFR3, H2BC1, PTGER2,
PPARA, CLDN5, HAS3, TNFRSF21, DES, NPY5R, CD302, LONRF3, LHX5, TSPAN2, TGFBR3, NPY, SLCO3A1, RGMA, EFHD1, PAX5, HOXA3, FLI1, GNA14, DPF3, MFSD2A, DLL4, LYZL4, KBTBD12, LRRK1,
IRX3, HMX1, GPC6, TIGD5, IRS1, H2AC1, RGS7BP, PRRX2, COL25A1, ATOH8, NFATC2, DLX2, NKX2-5, NRIP3, TFAP2D, RFX4, ASIC2, PCSK9, GABRA4, HLA-A, C1QL3, CA4, DMRT3, NTNG1, SOX18,
ATP10A, FAXC, SLIT2, SP5, PLS1, DMRTA2, PTF1A, SPOCK2, MCUB, CDX4, FOXF2, LRP8, SLC44A5, SOWAHB, SMAD9, CDKN1C, ISL1, EVX1, MLLT3, CACNB2, RAMP2, KCNV1, CD83, EMILIN2, SIX3,
FAM110C, TBX1, DMRT2, CPNE2, NDN, NEFM, PRSS12, ZNF467, FXYD7, LMO1, TSPAN12, ZC3HAV1, TSHZ3, RFTN1, MMP15, UBE2J1, HS3ST3B1, DUSP26, HOXA13, ANKH, HMGN3, SAMD14, SNAI2, SLC18A2, SDK2,
GHSR, ADAM33, TRPC5, LBX1, SERTAD4, BMP6, MARVELD3, FAM184A, FOXL1, CSF1, PCDH11X, MYO5B, TOX, OPRD1, OLFM2, ST8SIA5, SLC30A4, GATA4, VOPP1, LRATD1, BMP2, NPR3, EVA1A, FHL2, EFNA5,
CNTLN, PWWP2B, FAM131B, FOSL2, NPR1, PHLDB1, DCDC2, LHFPL6, PTH1R, RGL1, CPEB1, KCNMA1, IL20RA, HES7, B3GAT2, PRKCB, CD70, ZMIZ1, WNT7B, SPSB4, ALDH1A2, NEXN, PRKCQ, TPPP, GABRA2,
KCNJ3, ALOX15, CLIC6, FOXC2, FRAT1, PODXL2, VSX2, COL14A1, HECW1, CNTN4, FAM181B, VAV3, SOWAHA, HS3ST5, PSMB9, LIPG, PCDHGA3, ST8SIA4, HOXC12, AGAP2, PAX7, NKX2-3, IRF8, HLF, PCDHAC1,
DUSP2, LUZP2, GCGR, EEF2K, EID1, FBN2, CABP7, WNK2, EGR3, NTSR1, TFAP2A, ASCL1, ATP7B, CCR10, FLRT2, DOK5, CA11, RIN3, IGFBP4, NTM, SYT6, ADCY8, INSM2, SLC16A11, CADPS,
PRR5L, HOXB1, ELFN2, SP8, BMP8B, P2RX5, PLPPR4, GUCY1B1, SHISA3, NGEF, WNT3A, SEMA6A, NKX1-2, ALX4, FUT4, KCTD1, CHST8, DRD4, SOX8, SMO, EPHA5, SATB2, SRD5A2, CRYM, CAVIN3,
HOXB9, GKAP1, GSX1, HOXC10, NKX3-1, FSTL4, FZD10, PRKCA, CGAS, PLCXD3, SYN2, MAFB, KY, FLT1, GRP, NMBR, CDC42EP3, GRB14, BOC, CCND2, BHLHA9, HS6ST3, SFRP2, HOXB3, RGS6,
AR, HNF1B, PTPN5, FZD8, TIFA, C12orf56, TMTC1, GALNT14, ABTB2, THSD7B, KIF1A, MAB21L2, PCDHGA8, ATXN1, TAL1, SOX9, CXCL14, RGL3, B4GALNT1, CALCR, NBL1, SPOCK3, PCDH7, NR5A1, COL12A1,
TRPC6, IRX5, MAPT, HHIP, BCL11A, VWA2, GPR83, BMP4, GPR88, NKX2-8, COCH, TRPC4, SEMA7A, MAFA, FGF2, ADRA1A, C9orf50, GPR150, BRINP2, HRH2, COLEC12, FFAR4, NPAS1, FEV, ADARB1,
HRK, STAC2, CNPPD1, SHC3, SLC8A3, HTR1A, ABHD15, LGI2, TWIST1, MDFI, GRM1, IGDCC3, FAT4, GATA2, GJA9, TBX2, DLL1, KCNMB4, PARP8, NDNF, SLC16A2, DNAJC22, ZNRF4, PCDH17, VSTM2B,
CXCL16, PCDHGA12, PITX2, PTPRM, CALB1, PRMT8, NES, HDGFL3, PHF19, PAPPA, DMBX1, POU4F2, KITLG, ANKRD33B, CRYBA2, IGFBP3, DIPK1C, SIM2, PRPH, CA7, PLXNC1, TNRC18, CSGALNACT1, CDH8, SLC30A3,
SLC35D3, CCBE1, NRROS, PRDM13, SYT10, TLX3, FLT3, SHISA2, DGAT2, LPAR3, EXTL1, PDE3A, DPP4, ITGA11, HOXA10, CEBPA, CALN1, COL19A1, EIF4E3, CDC50B, OCLN, ADAM12, LHX6, LTK, HOXB8,
THBD, ZFYVE28, POU3F1, ID3, RBM43, TDRD6, LRRC7, HOXC8, BACE2, SLC26A4, RTN4RL1, FOXQ1, TESC, ARSB, TMEM200A, NETO1, KCNK15, HSD17B1, CYP1B1, KAZALD1, SATB1, PRRX1, TACSTD2, RASGRP1, SOX30,
ADRA2C, MAL, PRKD1, TMEM114, PHOX2B, NKX6-1, TLL2, DUSP7, BMP1, BCAN, NPHS2, SLITRK3, HIVEP2, WNK4, ADRA2B, SLC6A5, ROR2, HPSE, NFIB, REM1, PKNOX2, CACNA1E, OSBPL6, FRMD3, NPTX2,
SLC34A2, MEOX2, GAB1, FRMD4B, HOXA2, NFATC1, IRF4, MAB21L1, SAMD5, PCDHGC4, POPDC1, MDGA1, CPLX2, WNT16, C1QL4, BHLHE23, CDK5R2, EMX1, OSMR, SOX4, PCDH1, RCSD1, RERG, RSPO2, COL4A2,
ZDHHC14, CXCR4, CADM2, CASR, SNAP91, CITED1, HLX, ARX, NEUROG1, IKZF1, TFAP2B, ACE, GABRD, FOXE1, ADCY5, CCN1, IGFBP6, WNT4, SIDT1, SERTM1, EPHA8, KCNC1, SOBP, ZNF536, PENK,
SOWAHD, FAAH, SSTR4, OBI1, GDA, IRX1, LHX9, SMARCD3, KCNH3, ADARB2, PTX3, SMOC2, SORCS2, CLMP, IRF5, PKP1, PCDHA11, FGF19, RALYL, SLC7A14, DACH1, ZNF711, DNAJB3P, GAS1, NXF2,
GUCY2EP, PLEKHH2, HS3ST3A1, FOXB2, CAMK2B, RORB, HTR5BP, SSTR1, MMP28, UCN, DPP6, CCNO, RGS2, PRICKLE1, STK32C, ASPNAT, EPOR, KCNA6, DISC1, PPP1R1B, SGK3, GDF6, GIPC3, RNF150, STXBP6,
RORA, GNAI1, SOX11, ABHD6, IKZF3, SLC7A10, PTPRT, ADAMTS17, PRKAG2, SFMBT2, GDNF, GPR26, VWC2, PKIB, BACH2, ANTXR1, SLC6A17, NMNAT2, LOXL1, SCN5A, MAF, VSTM4, TGFB2, AMER2, TNFRSF11A,
GRID1, MATN4, SHC4, PDE4DIP, SLC4A4, OR10C1, ATP8B1, SLC41A2, DPYSL5, NGF, ADAMTS5, RIPK4, SLC9A3, ROBO2, GDF7, GPR6, CTTNBP2, TNFRSF8, ARFGEF3, RNF152, RBM24, CLVS2, SOX21, HES2, CADPS2,
NPAS4, PRKAR2A, SALL3, LIMCH1, AVPR1A, CACNA2D1, BARHL1, POU4F3, ALCAM, GPR27, CPNE7, NEUROG2, RHOJ, ADRB1, CYP4V2, LBH, RTN4R, SPOCK1, CRTC3, EYA1, SLC1A6, CXXC4, BHLHE22, NTN1, PHLDA2,
GPR12, VASH2, PTPRE, RUNX1, HOXA9, JAZF1, EOMES, SLC6A4, EGFR, FGF20, BARX2, WNT2B, MAP3K21, SPON1, TOX3, RASGRF2, ADAMTS15, GRAMD1B, PROK2, DLK1, FOXP2, PLCL2, ARHGAP10, TNFSF11, NKX2-4,
ONECUT1, NPTXR, DLX4, SNTB1, ANO10, ELOVL4, RASEF, CBLN2, IER5, IGSF21, TCAM1P, SEMA3C, TFAP2C, PPP2R2C, TRPC1, STRIP2, ADAMTS3, KDR, SRMS, BICC1, CDH6, SEMA5A, EPHA6, NALF2, VIPR1,
FGF13, NEUROD2, WNT9B, PRLHR, APBA2, MAP3K5, DTX1, CAMK1D, ZFHX4, LHFPL3, DRD5, IRX4, UNCX, ADAMTS8, ASTN2, SLC16A9, OTX2, PLLP, ANKRD34B, PIANP, GJA3, GATM, GFRA1, LRP2, PRKG1,
ELAPOR2, SLC7A2, RTN4RL2, EPHB1, SEMA3F, CXCL12, SHH, PITX1, LAMP5, FOXA2, MSC, DKK1, ZNF800, MAN1A1, PRR15, ST8SIA6, EDNRB, PLK5, NTRK3, HOXC11, FGF16, SOX7, MINAR1, GNG4, HOXB2,
FAM78A, GATA6, LRRC3B, VGLL2, WNT10A, ADGRB2, ZIC2, SFRP5, MESP1, FZD3, PAX2, DUSP14, SEZ6L, CX3CL1, BCL2, DUSP4, SLC32A1, CCDC185, EPHA3, HOXC13, GRM7, RAB31, WNT11, BAIAP2L1, SLC30A2,
DIO3, ATP12A, CACNG2, GPR101, CACNA2D3, TBX21, EEF1A2, SLC5A1, VAT1L
